# protein prenylation

Organism: Mus musculus
Source: Gene Ontology annotations
Aspect: biological process
Evidence codes: ISO sequence orthology; ISS sequence or structural similarity

The covalent attachment of a prenyl group to a protein; geranyl, farnesyl, or geranylgeranyl groups may be added.

Genes annotated directly (1):
- Plpp6 (phospholipid phosphatase 6): involved in, ISS; ISO

Further genes annotated to more specific terms (9):
- Fntb (farnesyltransferase, CAAX box, beta)
- Chm (CHM Rab escort protein)
- Rabggtb (Rab geranylgeranyl transferase, b subunit)
- Rabggta (Rab geranylgeranyl transferase, a subunit)
- Chml (choroideremia-like)
- Cox10 (heme A:farnesyltransferase cytochrome c oxidase assembly factor 10)
- Fnta (farnesyltransferase, CAAX box, alpha)
- Aipl1 (aryl hydrocarbon receptor-interacting protein-like 1)
- Pggt1b (protein geranylgeranyltransferase type I, beta subunit)

Identifier: GO:0018342
Synonyms: protein amino acid prenylation
Parent terms: is a protein modification process; is a prenylation
Child terms with annotated genes: protein farnesylation (4); protein geranylgeranylation (6)
